# 17150101-TableS1m

Organism: Homo sapiens
Source: Harmonizome dataset GeneSigDB Published Gene Signatures
Set type: PubMedID
Association: gene-PubMedID associations by PubMedID of publication reporting gene signature
Measurement: association by data aggregation

Genes (87):
- ZNF337 (zinc finger protein 337)
- KYNU (kynureninase)
- PRKX (protein kinase cAMP-dependent X-linked catalytic subunit)
- ESPN (espin)
- MGST2 (microsomal glutathione S-transferase 2)
- APH1B (aph-1B gamma-secretase subunit)
- FDXR (ferredoxin reductase)
- ACTA2 (actin alpha 2, smooth muscle)
- MED16 (mediator complex subunit 16)
- ANXA4 (annexin A4)
- TMEM68 (transmembrane protein 68)
- RHOC (ras homolog family member C)
- NTPCR (nucleoside-triphosphatase, cancer-related)
- TNFRSF10C (TNF receptor superfamily member 10c)
- SEZ6L2 (seizure related 6 homolog like 2)
- GOLGB1 (golgin B1)
- FBRS (fibrosin)
- TDO2 (tryptophan 2,3-dioxygenase)
- STOM (stomatin)
- MAP3K8 (mitogen-activated protein kinase kinase kinase 8)
- INPP5D (inositol polyphosphate-5-phosphatase D)
- IER3 (immediate early response 3)
- TFF1 (trefoil factor 1)
- CDKN1A (cyclin dependent kinase inhibitor 1A)
- PLK2 (polo like kinase 2)
- FURIN (furin, paired basic amino acid cleaving enzyme)
- AMZ2 (archaelysin family metallopeptidase 2)
- NLGN1 (neuroligin 1)
- FAS (Fas cell surface death receptor)
- RPS27L (ribosomal protein S27 like)
- YPEL5 (yippee like 5)
- GASK1B (golgi associated kinase 1B)
- PPP2CB (protein phosphatase 2 catalytic subunit beta)
- PHLDA3 (pleckstrin homology like domain family A member 3)
- ABCA12 (ATP binding cassette subfamily A member 12)
- TP53I3 (tumor protein p53 inducible protein 3)
- ATOSA (atos homolog A)
- CSRNP2 (cysteine and serine rich nuclear protein 2)
- SULF2 (sulfatase 2)
- BTG2 (BTG anti-proliferation factor 2)
- TP53INP1 (tumor protein p53 inducible nuclear protein 1)
- DUSP5 (dual specificity phosphatase 5)
- SGSH (N-sulfoglucosamine sulfohydrolase)
- AR (androgen receptor)
- AMIGO2 (adhesion molecule with Ig like domain 2)
- HMOX1 (heme oxygenase 1)
- SUPT5H (SPT5 homolog, DSIF elongation factor subunit)
- OPTN (optineurin)
- NFKBIA (NFKB inhibitor alpha)
- LIMK2 (LIM domain kinase 2)
- NFX1 (nuclear transcription factor, X-box binding 1)
- MLLT11 (MLLT11 transcription factor 7 cofactor)
- NCOR2 (nuclear receptor corepressor 2)
- CYP4B1 (cytochrome P450 family 4 subfamily B member 1)
- CEBPD (CCAAT enhancer binding protein delta)
- DHRS2 (dehydrogenase/reductase 2)
- SERINC4 (serine incorporator 4)
- SESN1 (sestrin 1)
- TIGAR (TP53 induced glycolysis regulatory phosphatase)
- EEIG1 (estrogen-induced osteoclastogenesis regulator 1)
- TNFRSF10B (TNF receptor superfamily member 10b)
- MICAL2 (microtubule associated monooxygenase, calponin and LIM domain containing 2)
- NFKBIZ (NFKB inhibitor zeta)
- TFF3 (trefoil factor 3)
- SST (somatostatin)
- TAP1 (transporter 1, ATP binding cassette subfamily B member)
- PRODH (proline dehydrogenase 1)
- CPEB4 (cytoplasmic polyadenylation element binding protein 4)
- GDF15 (growth differentiation factor 15)
- SAT1 (spermidine/spermine N1-acetyltransferase 1)
- PLEKHF2 (pleckstrin homology and FYVE domain containing 2)
- COL4A5 (collagen type IV alpha 5 chain)
- NINJ1 (ninjurin 1)
- GALNT2 (polypeptide N-acetylgalactosaminyltransferase 2)
- TP53TG1 (TP53 target 1)
- SH3BGRL (SH3 domain binding glutamate rich protein like)
- H4C12 (H4 clustered histone 12)
- XG (Xg glycoprotein (Xg blood group))
- GADD45A (growth arrest and DNA damage inducible alpha)
- SEPTIN9 (septin 9)
- ABCC2 (ATP binding cassette subfamily C member 2)
- EFNA1 (ephrin A1)
- MDM2 (MDM2 proto-oncogene)
- ATP6V0E1 (ATPase H+ transporting V0 subunit e1)
- THRSP (thyroid hormone responsive)
- VTCN1 (V-set domain containing T cell activation inhibitor 1)
- CCNG1 (cyclin G1)

Study: PMID:17150101
Link: http://genesigdb.org/genesigdb/signaturedetail.jsp?signatureId=17150101-TableS1m
